microRNA set: RASL11A
Species: Homo sapiens
Database: miEAA, miRTarBase mature

microRNAs (3):
hsa-miR-148a-5p, hsa-miR-4668-5p, hsa-miR-5584-3p
